Relations of Homo sapiens AMFR in MSigDB transcription factor motif sets, through Pathway Commons

AMFR has its expression controlled by ETS2; FOXO4; GATA1; KLF12; LMO2; PAX4; SOX5; VSX1.